combined oxidative phosphorylation deficiency 32
Caenorhabditis elegans, Alliance of Genome Resources disease annotations

A combined oxidative phosphorylation deficiency characterized by onset in infancy of delayed psychomotor development and developmental regression that has material basis in homozygous or compound heterozygous mutation in the MRPS34 gene on chromosome 16p13.3.

Identifier: DOID:0111492
Synonyms: COXPD32; MRPS34-RELATED CONDITION
Parent terms: is a autosomal recessive disease; is a combined oxidative phosphorylation deficiency
Evidence codes: IEA electronic annotation

Associated genes (1):
- mrps-34 (Mitochondrial Ribosomal Protein, Small): implicated via orthology, IEA based on MRPS34 (Hsa)
